Organism: Homo sapiens
Source: GenCC gene-disease validity submissions

Genes (2):
- POLD1 (DNA polymerase delta 1, catalytic subunit): supportive (autosomal dominant, Orphanet) PMID:23263490
- POLE (DNA polymerase epsilon, catalytic subunit): supportive (autosomal dominant, Orphanet) PMID:23263490

Disease: Polymerase proofreading-related adenomatous polyposis
Identifier: MONDO:0018653
